alanyl aminopeptidase activity
Escherichia coli K-12, Gene Ontology annotations

Catalysis of the release of an N-terminal amino acid, preferentially alanine, from a wide range of peptides, amides and arylamides.

Identifier: GO:0016285
Synonyms: cytosol alanyl aminopeptidase activity
Parent terms: is a aminopeptidase activity
Aspect: molecular function
Evidence codes: EXP inferred from experiment; IEA electronic annotation

Genes annotated directly (1):
- pepN (aminopeptidase N): enables, EXP PMID:16885166; EXP PMID:18416562; EXP PMID:19622865; IEA
